Cell type: Lymphocyte, Pancreas
Species: Homo sapiens
Database: CellMarker 2.0
Cell Ontology: CL:0000542
Papers: Single-cell transcriptome analysis of tumor and stromal compartments of pancreatic ductal adenocarcinoma primary tumors and metastatic lesions. Genome medicine 2020 (PMID 32988401)
Tissue: Pancreas
Condition: normal

Marker genes (3):
- CD3D (CD3 delta subunit of T-cell receptor complex): experiment (PMID 32988401)
- CD3G (CD3 gamma subunit of T-cell receptor complex): experiment (PMID 32988401)
- IL7R (interleukin 7 receptor): experiment (PMID 32988401)
